# Proteolysis general: aspartate: cathepsin

Organism: Caenorhabditis elegans
Source: WormCat

Genes (22):
- asp-1 (Aspartic protease 1)
- asp-12 (Peptidase A1 domain-containing protein)
- asp-13 (Peptidase A1 domain-containing protein)
- asp-15 (Peptidase A1 domain-containing protein)
- asp-16 (Peptidase A1 domain-containing protein)
- asp-17 (Aspartic protease 17)
- asp-18 (Peptidase A1 domain-containing protein)
- asp-19 (Peptidase A1 domain-containing protein)
- asp-5 (Peptidase A1 domain-containing protein)
- asp-7 (Peptidase A1 domain-containing protein)
- asp-8 (Peptidase A1 domain-containing protein)
- asp-9 (Peptidase A1 domain-containing protein)
- cpr-4 (Cathepsin B-like cysteine proteinase 4)
- cpr-8 (Peptidase C1A papain C-terminal domain-containing protein)
- cpr-9 (Peptidase C1A papain C-terminal domain-containing protein)
- cpz-2 (cathepsin X)
- F32H5.1 (Peptidase C1A papain C-terminal domain-containing protein)
- hrg-7 (Aspartic protease 10)
- K02E7.10 (Peptidase C1A papain C-terminal domain-containing protein)
- tag-196 (Cathepsin F)
- W07B8.4 (Peptidase C1A papain C-terminal domain-containing protein)
- Y113G7B.15 (Pept_C1 domain-containing protein)
